Organism: Xenopus laevis
Source: Alliance of Genome Resources disease annotations
Evidence codes: IEA electronic annotation

Associated genes (1):
- ttc21b.L (tetratricopeptide repeat domain 21B L homeolog): implicated via orthology, IEA based on TTC21B (Hsa)

Disease: asphyxiating thoracic dystrophy 4
An asphyxiating thoracic dystrophy has material basis in compound heterozygous mutation in the TTC21B gene on chromosome 2q24.
Identifier: DOID:0110088
Synonyms: ATD4; short-rib thoracic dysplasia 4 with or without polydactyly; SHORT-RIB THORACIC DYSPLASIA 4 WITH POLYDACTYLY; SRTD4
Parent terms: is a asphyxiating thoracic dystrophy; is a autosomal recessive disease; is a respiratory failure
